# geleophysic dysplasia 1

Organism: Homo sapiens
Source: Alliance of Genome Resources disease annotations
Evidence codes: IAGP association of genotype and phenotype; IEA electronic annotation

A geleophysic dysplasia that has material basis in homozygous or compound heterozygous mutation in the ADAMTSL2 gene on chromosome 9q34.2.

Associated genes (1):
- ADAMTSL2 (ADAMTS like 2): implicated, IAGP | implicated via orthology, IEA based on Adamtsl2 (Mmu)

Identifier: DOID:0111725
Synonyms: ADAMTSL2-RELATED CONDITION; GPHYSD1; Musladin-Lueke syndrome
Parent terms: is a autosomal recessive disease; is a geleophysic dysplasia
